# RAD51

Organism: Homo sapiens
Source: Enrichr library Enrichr Submissions TF-Gene Coocurrence
Set type: genes that most often occur with a transcription factor in gene lists submitted by users
Resource: http://amp.pharm.mssm.edu/Enrichr

Genes (299):
ANLN, ARHGAP11A, ASF1B, ASPM, ATAD2, ATAD5, AUNIP, AURKA, AURKB, BARD1, BHLHE40, BIRC5, BLM, BRCA1, BRCA2, BRIP1, BUB1, BUB1B, CCNA2, CCNB1, CCNB2, CCND1, CCNE1, CCNE2, CCNF,
CDC20, CDC25A, CDC25B, CDC25C, CDC45, CDC6, CDC7, CDCA2, CDCA3, CDCA4, CDCA5, CDCA7, CDCA8, CDK1, CDK2, CDKN1A, CDKN2C, CDKN3, CDT1, CENPA, CENPE, CENPF, CENPH, CENPI, CENPK,
CENPL, CENPM, CENPN, CENPQ, CENPU, CENPW, CEP55, CHAF1A, CHAF1B, CHEK1, CHEK2, CHTF18, CIP2A, CIT, CKAP2, CKAP2L, CKS1B, CKS2, CLSPN, CSE1L, CTPS1, DBF4, DDIAS, DDR2, DDX39A,
DEPDC1, DEPDC1B, DHFR, DIAPH3, DLGAP5, DNA2, DNAJC9, DNMT1, DSCC1, DSN1, DTL, DTYMK, DUSP6, DUT, E2F1, E2F2, E2F7, E2F8, ECT2, EGR1, EME1, ERCC6L, ESCO2, ESPL1, EXO1,
EZH2, FABP5, FAM111A, FAM111B, FANCA, FANCB, FANCD2, FANCG, FANCI, FBXO5, FEN1, FIGNL1, FOS, FOXM1, GEN1, GINS1, GINS2, GINS3, GINS4, GMNN, GTSE1, H2AX, H2AZ1, HASPIN, HAT1,
HELLS, HJURP, HMGA1, HMGB2, HMGB3, HMMR, HOOK2, INCENP, IQGAP3, KIF11, KIF14, KIF15, KIF18A, KIF18B, KIF20A, KIF20B, KIF22, KIF23, KIF2C, KIF4A, KIFC1, KNL1, KNSTRN, KNTC1, KPNA2,
LMNB1, LMNB2, LRIG1, LRR1, MAD2L1, MASTL, MCM10, MCM2, MCM3, MCM4, MCM5, MCM6, MCM7, MCM8, MELK, MIS18A, MIS18BP1, MKI67, MMS22L, MND1, MSH2, MSH6, MTFR2, MTHFD1, MTHFD2,
MYB, MYBL1, MYBL2, MYC, NASP, NCAPD2, NCAPD3, NCAPG, NCAPG2, NCAPH, NCOA3, NDC1, NDC80, NEIL3, NEK2, NME1, NSD2, NUF2, NUSAP1, OIP5, ORC1, ORC6, PARP1, PARPBP, PBK,
PCLAF, PCNA, PHF19, PHGDH, PIF1, PIMREG, PKMYT1, PLK1, PLK4, POC1A, POLA1, POLA2, POLD1, POLE, POLE2, POLQ, POLR1B, PRC1, PRIM1, PRIM2, PRR11, PSAT1, PSMC3IP, PSRC1, PTTG1,
RACGAP1, RAD18, RAD51AP1, RAD51C, RAD54B, RAD54L, RAN, RANBP1, RBL1, RCC1, RECQL4, RFC2, RFC3, RFC4, RFC5, RMI2, RNASEH2A, RPA1, RPA3, RRM1, RRM2, SACK1D, SAPCD2, SGO1, SGO2,
SHCBP1, SKA1, SKA3, SKP2, SLC7A5, SMC2, SMC4, SNRPD1, SOAT2, SPAG5, SPC24, SPC25, SPDL1, STIL, STMN1, TACC3, TCF19, TFRC, TICRR, TIMELESS, TIPIN, TK1, TMEM97, TMPO, TOP2A,
TOPBP1, TPX2, TRAIP, TRIM59, TRIP13, TROAP, TTK, TUBA1B, TUBB, TYMS, UBE2C, UBE2S, UBE2T, UHRF1, UNG, USP1, VRK1, WDHD1, WDR76, WEE1, XRCC2, ZNF367, ZWILCH, ZWINT
